Aqueous Humor Disorders
Homo sapiens, Harmonizome dataset DisGeNET Gene-Disease Associations

Link: https://www.disgenet.org/browser/0/1/0/C0595936
Set type: disease
Association: gene-disease associations curated from genetic association studies
Measurement: genetic association by data aggregation from genome-wide association and other genetic association studies

Genes (78):
- FOXP3 (forkhead box P3)
- CD14 (CD14 molecule)
- IL7R (interleukin 7 receptor)
- PLB1 (phospholipase B1)
- CXCL5 (C-X-C motif chemokine ligand 5)
- CD80 (CD80 molecule)
- ROCK2 (Rho associated coiled-coil containing protein kinase 2)
- IFNA1 (interferon alpha 1)
- TGM2 (transglutaminase 2)
- IL1A (interleukin 1 alpha)
- ENPP2 (ectonucleotide pyrophosphatase/phosphodiesterase 2)
- CXCL8 (C-X-C motif chemokine ligand 8)
- BDNF (brain derived neurotrophic factor)
- CXCL9 (C-X-C motif chemokine ligand 9)
- TYR (tyrosinase)
- PRL (prolactin)
- HAMP (hepcidin antimicrobial peptide)
- MAP6 (microtubule associated protein 6)
- IFNA13 (interferon alpha 13)
- BEST2 (bestrophin 2)
- VEGFA (vascular endothelial growth factor A)
- CHI3L1 (chitinase 3 like 1)
- CLU (clusterin)
- CCL2 (C-C motif chemokine ligand 2)
- CP (ceruloplasmin)
- ANGPTL7 (angiopoietin like 7)
- CD28 (CD28 molecule)
- CCN2 (cellular communication network factor 2)
- XCR1 (X-C motif chemokine receptor 1)
- AHSG (alpha 2-HS glycoprotein)
- MMP9 (matrix metallopeptidase 9)
- SELP (selectin P)
- ATF4 (activating transcription factor 4)
- ADRB2 (adrenoceptor beta 2)
- FBN1 (fibrillin 1)
- PLA2G4A (phospholipase A2 group IVA)
- GJA1 (gap junction protein alpha 1)
- LOX (lysyl oxidase)
- MMRN1 (multimerin 1)
- EDN1 (endothelin 1)
- FGF2 (fibroblast growth factor 2)
- PKDCC (protein kinase domain containing, cytoplasmic)
- IL6 (interleukin 6)
- MAPK3 (mitogen-activated protein kinase 3)
- CD40 (CD40 molecule)
- ICAM1 (intercellular adhesion molecule 1)
- IL15 (interleukin 15)
- FGF13 (fibroblast growth factor 13)
- IFNG (interferon gamma)
- RPS19 (ribosomal protein S19)
- IL10 (interleukin 10)
- ACTB (actin beta)
- IL17A (interleukin 17A)
- CNTF (ciliary neurotrophic factor)
- GDF15 (growth differentiation factor 15)
- CXCR4 (C-X-C motif chemokine receptor 4)
- MYD88 (MYD88 innate immune signal transduction adaptor)
- TGFB1I1 (transforming growth factor beta 1 induced transcript 1)
- HSPA5 (heat shock protein family A (Hsp70) member 5)
- SELE (selectin E)
- CXCL6 (C-X-C motif chemokine ligand 6)
- TGFB2 (transforming growth factor beta 2)
- PTX3 (pentraxin 3)
- LOXL1 (lysyl oxidase like 1)
- TNF (tumor necrosis factor)
- CTNNB1 (catenin beta 1)
- CXCL12 (C-X-C motif chemokine ligand 12)
- NR3C1 (nuclear receptor subfamily 3 group C member 1)
- B3GAT1 (beta-1,3-glucuronyltransferase 1)
- TGFB1 (transforming growth factor beta 1)
- TGFB3 (transforming growth factor beta 3)
- SMG1 (SMG1 nonsense mediated mRNA decay associated PI3K related kinase)
- CXCL10 (C-X-C motif chemokine ligand 10)
- CSF2 (colony stimulating factor 2)
- MMP2 (matrix metallopeptidase 2)
- SFRP1 (secreted frizzled related protein 1)
- MYOC (myocilin)
- SPP1 (secreted phosphoprotein 1)
